Gene list: hif
Species: Homo sapiens
Database: Harmonizome dataset GeneRIF Biological Term Annotations
Set type: biological term
Association: gene-biological term associations from literature-supported statements describing functions of genes
Measurement: association by literature curation

Genes (64):
ABCC8, ADM, ANGPT2, ANGPTL4, ARNT, ATF4, CCND1, CDH1, CDR2, CXCR4, DNM2, EGLN1, EGLN2, EGLN3, EPAS1, ESRRA, ESRRB, ESRRG, FH, FURIN, GBE1, GLIS1, GYS1, HAMP, HIF1A,
HIF1AN, HIF3A, HILPDA, IDH1, IDH2, ING4, KDM3A, KDM4B, KDR, LOX, LOXL2, MAGEA11, MIR17, MIR20A, MIR31, MMP1, MMP3, MMP9, MXI1, MYD88, NEWENTRY, NFKBIA, NR4A1, OS9, PDK1,
PFKFB3, PLAUR, POMC, PSEN1, SDHB, SEPTIN9, SERPINE1, SP1, TCP1, UGP2, USP8, VEGFA, VHL, WT1
